# HOXB3 (homeobox B3)

Organism: Homo sapiens
Source: ChEA3 tissue library, circulatory
Content: genes co-expressed with the factor in samples of this tissue

Co-expressed genes (300):
HOXB4, HOXB6, SGSH, GGA3, TEPSIN, PLXND1, HOXB5, SLC16A13, SLC25A29, CCDC188, ZDHHC8, SIN3B, EFNA4, TMEM94, PXN, B3GNT8, SH2B1, JUP, SEMA3F, HOXA4, GNB3, RHPN1, TACSTD2, MINK1, SLC26A11,
ADGRG1, GDPD3, HID1, HOXB8, RP13-104F24.3, LRCH4, MST1, PRR29, EPOR, APLN, CDH24, DOCK6, GIGYF1, GPR162, ICAM2, ARHGEF15, KAT2A, ANKRD13B, CCDC159, NHSL3, TSC22D4, PCGF2, HDAC10, SAMD14, SLC4A11,
GRN, ATP6AP1, TBKBP1, POLL, SEMA6B, FAM171A2, CEL, HOXB7, CLDN15, SAMD10, SH2D3C, HDAC7, GNAI2, ZNF524, COL27A1, MATCAP1, SLC45A3, ROBO4, AC009336.19, CACNB3, LIMD2, CPSF1, RNF44, SAXO4, PRR14,
SLC25A35, ESAM, SULF2, NBEAL2, PLXNB3, ARAP3, DUSP8P5, MED24, MBOAT7, PLEKHG4, NEIL1, OPRL1, CASKIN2, ZNF358, CLEC4GP1, HPCAL1, SHC2, RGS11, ZNF444, EXD3, DNAJC4, CTXN1, TSPAN14, AC255361.1, OSBPL7,
HOXA1, GPSM3, NPDC1, TUT1, XRCC1, ENG, CHST14, HOXA6, NISCH, ZDHHC1, TMEM255B, TDRD10, FAM167B, TNFRSF25, MMP25, SCNN1D, FAM3D, TMEM79, KANK3, SEMA4G, TRPV4, MBD6, RNF208, HOXD4, SLC9A5,
ZNF775, ZMIZ2, INPP5E, EML3, LRRC3, TRIM46, TTYH3, PPT2, SLC29A1, FOXO6, TCF15, MAP3K11, SIPA1, SLC12A9, CERS1, HSD17B14, MAP4K2, ENGASE, NECTIN2, HSPA12B, ABCG4, MTA1, TOP3B, RP11-100G15.7, ABI3,
DLG4, ZNF341, DMTN, NYAP1, TAFAZZIN, KLHDC9, COL18A1, VILL, MAPK12, SPACDR, RGL2, ATAT1, RP11-274B21.3, GAA, RP11-565P22.6, PLCG1, PLEKHG5, CTA-963H5.5, GPAA1P1, ZNF512B, ADAMTS7, PEAR1, WBP2, ECE1, ZNF513,
ADAM15, CLSTN3, FHOD1, MEN1, ARVCF, PIAS4, TMEM150A, NINL, PCSK4, BBC3, SAP25, LTB4R2, ZGLP1, NRGN, CCM2L, ZFYVE19, PDGFB, RALGDS, TSPAN9, AK1, TCF3, SPATA20, TMEM25, CHKB-CPT1B, VSIG2,
ZNF710, TAF1C, SPAAR, TMEM91, RAB11FIP3, LENG8, FIGNL2, LYL1, LRRC75B, FAM43A, NKIRAS2, PPOX, MTMR9LP, ROBO3, RAI1, RSAD1, TGFB1, FAM171A1, CMTM1, TOR4A, PGAP6, TMUB2, HOXA7, FBRSL1, DAB2IP,
FAAP100, GIT1, C17orf67, SDCBP2, DIPK2B, WFS1, RASIP1, SLC16A11, EPHB2, PRICKLE4, MED15, VPS9D1, CDH5, GPAA1P2, BAX, MED25, SCARF1, CC2D1A, PWWP2B, CDK2AP2P2, ANO8, FCGRT, SPPL2B, BCAR1, CCDC154,
TSPEAR, ZBTB45, CDC42EP5, UBTD1, SNCG, PIGQ, HES7, C20orf96, SHANK3, CCNJL, SELENON, AC129492.1, CDK5RAP3, FBXL19, PGS1, ZNF76, RP11-793H13.10, SPHK2, MAN2A2, TSC2, MYPOP, BORCS6, SPTBN5, RNPEPL1, CBARP,
XKR8, TM7SF2, MAN2C1, TBC1D3D, TBC1D13, CRACR2B, SYCE1L, SLC9A1, ZNF692, TSPAN15, CLCN7, BAHD1, HSD17B8, SGSM2, AC093838.4, ACBD4, GRAP, DGKZ, RGS19, HSF1, CHADL, LMNTD2, RP11-1166P10.1, USP21, STRADA
